# TG(18:3(6Z,9Z,12Z)/18:1(11Z)/20:4(5Z,8Z,11Z,14Z))

Organism: Homo sapiens
Source: Harmonizome dataset HMDB Metabolites of Enzymes
Set type: metabolite
Association: protein-metabolite associations by manual literature curation
Measurement: association by literature curation

Genes (34):
LIPE, APOB, LIPC, PLB1, LPL, LIPF, MGLL, PNLIPRP1, CEL, MOGAT2, APOC3, PNLIPRP2, LIPG, CPT2, PNPLA3, MTTP, CES1, APOA4, PNLIP, CPT1A, APOA5, APOA1, CETP, DGAT1, CD36,
APOE, MOGAT1, SLC27A1, P4HB, DGAT2, LIPA, MOGAT3, CPT1B, PNPLA4

Link: http://www.hmdb.ca/metabolites/HMDB52974
